Organism: Macaca mulatta
Source: Gene Ontology annotations
Aspect: molecular function
Evidence codes: IEA electronic annotation

Genes annotated directly (2):
- HTR1E (5-hydroxytryptamine receptor 1E): enables, IEA
- TAAR1: enables, IEA

Further genes annotated to more specific terms (37):
ADRA1A, ADRA1B, ADRA1D, ADRA2A, ADRA2B, ADRA2C, ADRB1, ADRB2, ADRB3, CHRM1, CHRM2, CHRM3, CHRM4, CHRM5, DRD4, GPR21, GPR88, HRH1, HRH2, HRH3, HRH4, HTR1A, HTR1B, HTR1D, HTR1F,
HTR2A, HTR2B, HTR2C, HTR4, HTR5A, HTR6, HTR7, TAAR2, TAAR3, TAAR4, TAAR5, ZNF219

GO term: G protein-coupled amine receptor activity
Combining with an extracellular amine and transmitting the signal across the membrane by activating an associated G-protein; promotes the exchange of GDP for GTP on the alpha subunit of a heterotrimeric G-protein complex.
Identifier: GO:0008227
Synonyms: amine receptor activity, G-protein coupled; G-protein coupled amine receptor activity
Parent terms: is a G protein-coupled receptor activity
Child terms with annotated genes: trace-amine receptor activity (6); adrenergic receptor activity (11); histamine receptor activity (5); G protein-coupled serotonin receptor activity (12); G protein-coupled acetylcholine receptor activity (5); 2-phenylethylamine receptor activity (1)
